Glaucoma, Neovascular
Homo sapiens, DisGeNET, all sources

UMLS: C0017609
Class: Disease or Syndrome

Score 0.1 to 0.3 (1):
VEGFA

Score below 0.1, mostly text-mined (22):
CXCL8, C4BPA, EPO, FGF2, IL7, IL9, IL10, IL17A, ITGA5, ITGAV, LGALS1, SERPINF1, PGF, PLXNA2, PRNP, PRDX2, TNF, ABCB6, SEMA3A, PDGFC, CARD14, LINC02605
